Organism: Nakaseomyces glabratus CBS 138
Source: Gene Ontology annotations
Aspect: molecular function
Evidence codes: IEA electronic annotation

Genes annotated directly (2):
- CAGL0J10604g: enables, IEA
- CAGL0B02233g: enables, IEA

GO term: phosphatidylinositol N-acetylglucosaminyltransferase activity
Catalysis of the reaction: UDP-N-acetyl-D-glucosamine + phosphatidylinositol = UDP + N-acetyl-D-glucosaminylphosphatidylinositol.
Identifier: GO:0017176
Parent terms: is a acetylglucosaminyltransferase activity
